Ldb1 (LIM domain binding 1) (part 1 of 3)
Mus musculus, TFLink, small- and large-scale evidence

Targets (8177):
1110004F10Rik, 1700001O22Rik, 1700003F12Rik, 1700010I14Rik, 1700012A03Rik, 1700056E22Rik, 1700064H15Rik, 1810010H24Rik, 1810049J17Rik, 1810062G17Rik, 2010315B03Rik, 2200002D01Rik, 2210418O10Rik, 2310022A10Rik, 2310057M21Rik, 2310061I04Rik, 2410002F23Rik, 2510039O18Rik, 2700049A03Rik, 3100002H09Rik, 3110018I06Rik, 4930404H24Rik, 4930432M17Rik, 4930442H23Rik, 4930447C04Rik,
4930519P11Rik, 4930544L04Rik, 4930553M12Rik, 4930558K02Rik, 4930579F01Rik, 4930595D18Rik, 4933406P04Rik, 4933424G06Rik, 4933427D06Rik, 4933430I17Rik, 6030498E09Rik, 6430548M08Rik, 6430550D23Rik, 8030441M13Rik, 9130213A22Rik, 9330182O14Rik, 9530002B09Rik, 9530068E07Rik, 9930022D16Rik, A530016L24Rik, A630010A05Rik, A930033H14Rik, AA474408, Aaas, Aacs,
Aadacl2, Aadat, Aagab, Aamdc, Aasdh, Aasdhppt, Aatf, Aatk, Abat, Abca13, Abca15, Abca2, Abca3, Abca4, Abca5, Abca7, Abcb6, Abcb8, Abcc1, Abcc12, Abcc2, Abcc3, Abcc5, Abcc6, Abcc9,
Abcd3, Abcd4, Abcf1, Abcf2, Abcf3, Abcg2, Abcg4, Abcg5, Abcg8, Abhd10, Abhd11, Abhd14a, Abhd14b, Abhd15, Abhd16a, Abhd16b, Abhd17a, Abhd17b, Abhd17c, Abhd18, Abhd5, Abhd6, Abi1, Abi2, Abi3,
Abitram, Abl1, Abl2, Ablim1, Ablim2, Abr, Abracl, Abraxas1, Abraxas2, Abt1, Abtb3, Acaa1a, Acaa2, Acaca, Acacb, Acad10, Acad11, Acad8, Acad9, Acadl, Acadm, Acads, Acadsb, Acap2, Acap3,
Acat1, Acat2, Acbd4, Acbd5, Accs, Acd, Acer3, Ache, Acin1, Ackr1, Ackr3, Ackr4, Acly, Acmsd, Acnat1, Aco2, Acot11, Acot13, Acot4, Acot7, Acot8, Acox1, Acox2, Acox3, Acoxl,
Acp1, Acp2, Acp5, Acsf2, Acsl1, Acsl3, Acsl6, Acsm2, Acsm3, Acss2, Actb, Actc1, Actg1, Actg2, Actl6b, Actn2, Actn3, Actn4, Actr10, Actr1a, Actr1b, Actr2, Actr3b, Actr5, Acvr1,
Acy1, Acyp1, Ada, Adad1, Adam10, Adam11, Adam15, Adam19, Adam1b, Adam30, Adamts1, Adamts10, Adamts14, Adamts17, Adamts3, Adamts6, Adamts9, Adamtsl1, Adamtsl2, Adap2, Adarb1, Adat1, Adck1, Adck2, Adcy3,
Adcy4, Adcy6, Adcy7, Adcy9, Adcyap1, Adcyap1r1, Add1, Add2, Adgra1, Adgra2, Adgra3, Adgrb1, Adgrb3, Adgrf1, Adgrf5, Adgrg3, Adgrg6, Adgrl1, Adgrl2, Adgrl3, Adh1, Adh5, Adipor1, Adk, Adnp,
Adnp2, Ado, Adora1, Adprh, Adprm, Adprs, Adra1d, Adrb3, Adss1, Aebp1, Aebp2, Afap1, Aff1, Aff4, Afg1l, Afg2a, Afg3l1, Afmid, Aftph, Agap1, Agbl3, Agbl4, Agbl5, Agfg1, Ago1,
Ago2, Agpat1, Agpat2, Agpat3, Agpat4, Agpat5, Agps, Agr2, Agrn, Agrp, Agtpbp1, Agtrap, Ahctf1, Ahcyl1, Ahcyl2, Ahdc1, Ahnak2, Ahrr, Ahsa1, Ahsa2, Aida, Aif1, Aif1l, Aifm2, Aifm3,
Aim2, Aimp1, Aip, Aipl1, Ajm1, Ak1, Ak2, Ak3, Ak4, Ak5, Ak8, Ak9, Akain1, Akap1, Akap10, Akap11, Akap13, Akap7, Akap9, Akip1, Akna, Aknad1, Akr1b7, Akr1cl, Akt1s1,
Akt2, Aktip, Alcam, Aldh16a1, Aldh18a1, Aldh1a3, Aldh1l1, Aldh2, Aldh3a2, Aldh3b1, Aldh4a1, Aldh7a1, Aldh9a1, Aldoc, Alg11, Alg12, Alg13, Alg3, Alg5, Alg6, Alg8, Alg9, Alkbh1, Alkbh3, Alkbh4,
Alkbh5, Alkbh7, Alkbh8, Alms1, Alox12e, Alox15, Alox5, Aloxe3, Alpk3, Als2, Als2cl, Alx4, Alyref, Amacr, Ambp, Ambra1, Amd1, Amer2, Amer3, Amfr, Amh, Amigo1, Amigo2, Amigo3, Ammecr1l,
Amn1, Amotl1, Amotl2, Ampd1, Ampd2, Amt, Amz2, Anapc1, Anapc13, Anapc15, Anapc16, Anapc2, Anapc4, Anapc7, Angel1, Angel2, Angpt1, Angptl2, Ank1, Ank2, Ank3, Ankfy1, Ankhd1, Ankle1, Ankra2,
Ankrd1, Ankrd10, Ankrd11, Ankrd12, Ankrd13a, Ankrd13c, Ankrd16, Ankrd17, Ankrd24, Ankrd37, Ankrd39, Ankrd40, Ankrd42, Ankrd44, Ankrd48, Ankrd52, Ankrd6, Ankrd68, Anks1, Anks3, Ankzf1, Anln, Ano1, Ano10, Ano2,
Ano5, Ano6, Anp32a, Anp32b, Antkmt, Anxa3, Anxa5, Aoc1, Aoc1l1, Aox1, Ap1ar, Ap1b1, Ap1g1, Ap1g2, Ap1m1, Ap1s1, Ap2a1, Ap2a2, Ap3b1, Ap3b2, Ap3m1, Ap4e1, Ap4m1, Ap5s1, Ap5z1,
Apba2, Apba3, Apbb1, Apbb2, Apbb3, Apc2, Apeh, Apela, Api5, Apip, Aplp2, Apoa1, Apoa4, Apobec3, Apobr, Apoc1, Apoc2, Apoh, App, Appl1, Appl2, Aqp11, Aqp7, Aqp8, Aqp9,
Aqr, Ar, Araf, Arap1, Arap3, Arel1, Arf1, Arf2, Arf4, Arf5, Arf6, Arfgap1, Arfgap2, Arfgef1, Arfip1, Arfip2, Arhgap1, Arhgap10, Arhgap12, Arhgap19, Arhgap21, Arhgap25, Arhgap27, Arhgap29, Arhgap30,
Arhgap31, Arhgap32, Arhgap35, Arhgap39, Arhgap4, Arhgap42, Arhgap44, Arhgap45, Arhgap6, Arhgap9, Arhgdia, Arhgef1, Arhgef15, Arhgef17, Arhgef18, Arhgef19, Arhgef2, Arhgef25, Arhgef26, Arhgef3, Arhgef39, Arhgef4, Arhgef40, Arhgef5, Arhgef7,
Arhgef9, Arid1a, Arid2, Arid3a, Arid3b, Arid4a, Arih1, Arih2, Ark2c, Arl1, Arl10, Arl13b, Arl14ep, Arl15, Arl16, Arl2, Arl2bp, Arl3, Arl4a, Arl4c, Arl5b, Arl5c, Arl6, Arl6ip1, Arl6ip4,
Arl6ip5, Arl6ip6, Arl8a, Armc10, Armc3, Armc5, Armc6, Armc7, Armc8, Armc9, Armcx2, Armcx4, Armcx5, Armh3, Arnt, Arpc1b, Arpc3, Arpc4, Arpc5, Arpc5l, Arpp21, Arrb1, Arrdc1, Arrdc3, Arrdc4,
Arsa, Arsg, Arsk, Art1, Art4, Arx, Asah1, Asap1, Asap3, Asb13, Asb4, Asb6, Asb7, Ascc1, Ascl4, Ascl5, Asf1a, Asf1b, Asgr1, Ash1l, Asic2, Asic3, Asic4, Asl, Asph,
Asphd1, Asphd2, Aspm, Asprv1, Aspscr1, Ass1, Astn1, Asxl1, Asxl2, Atad1, Atad2b, Atad3a, Atad5, Atat1, Ate1, Atf1, Atf2, Atf3, Atf5, Atf6, Atf7, Atf7ip, Atg10, Atg13, Atg14,
Atg16l1, Atg16l2, Atg2b, Atg4b, Atg4c, Atg4d, Atg7, Atg9a, Atg9b, Atic, Atl3, Atmin, Atn1, Atoh8, Atosb, Atp10d, Atp11a, Atp13a2, Atp13a4, Atp1a1, Atp1a3, Atp1b1, Atp1b2, Atp1b3, Atp2b1,
Atp2b4, Atp4a, Atp4b, Atp5f1a, Atp5f1b, Atp5f1d, Atp5f1e, Atp5if1, Atp5mc1, Atp5mc2, Atp5mg, Atp5mj, Atp5pb, Atp5pd, Atp6ap1, Atp6ap2, Atp6v0a1, Atp6v0a2, Atp6v0b, Atp6v0c, Atp6v1a, Atp6v1b2, Atp6v1c2, Atp6v1g2, Atp7b,
Atp8a1, Atp8a2, Atp8b2, Atp8b3, Atp9a, Atpaf1, Atpsckmt, Atr, Atraid, Atrip, Atxn2, Atxn2l, Atxn3, Atxn7l1, Atxn7l2, Atxn7l3, AU040320, Auh, Aunip, Aurka, Aurkaip1, Aurkb, Auts2, Avpi1, AW554918,
Axdnd1, Axin1, Axl, AY074887, Azi2, Azin1, Azin2, B230104I21Rik, B230217C12Rik, B230307C23Rik, B2m, B3galnt2, B3galt4, B3galt6, B3gat1, B3gnt2, B3gnt5, B3gnt7, B4galnt1, B4galnt3, B4galnt4, B4galt5, B4galt7, B9d1, B9d2,
Baalc, Babam2, Bace1, Bach2, Bad, Bag1, Bag2, Bag3, Bag4, Bag5, Bag6, Bahcc1, Baiap2l1, Baiap2l2, Baiap3, Banf1, Bank1, Banp, Bap1, Barhl1, Barx2, Batf2, Bax, Baz1b, Baz2b,
Bbc3, Bbof1, Bbox1, Bbs2, Bbs7, BC025920, BC029722, BC034090, BC048562, BC049762, BC051142, Bcam, Bcan, Bcap29, Bcar3, Bcas1, Bcas3, Bccip, Bckdha, Bckdhb, Bckdk, Bcl11a, Bcl11b, Bcl2l11, Bcl2l13,
Bcl2l15, Bcl2l2, Bcl3, Bcl6, Bcl6b, Bcl7b, Bcl7c, Bcl9, Bcl9l, Bclaf1, Bcr, Bdnf, Becn1, Bend3, Bend4, Bend5, Bend6, Best1, Best2, Bet1, Bet1l, Bfsp1, Bhlha15, Bhlhe23, Bhlhe40,
Bicd2, Bicdl1, Bin1, Birc2, Birc3, Birc5, Birc6, Blcap, Blmh, Bloc1s1, Bloc1s2, Bltp1, Bltp3a, Blzf1, Bmal1, Bmp1, Bmp2k, Bmp3, Bmp6, Bmp7, Bmp8a, Bmpr1a, Bmpr1b, Bmpr2, Bnc1,
Bnip1, Bnip3, Bnip3l, Bod1, Bola1, Bola2, Bola3, Bop1, Bora, Borcs5, Borcs6, Borcs7, Borcs8, Bphl, Bpifa6, Bpifb3, Bpifb5, Braf, Brap, Brca1, Brca2, Brd1, Brd10, Brd2, Brd3,
Brd4, Brd7, Brd8, Brd9, Brf1, Brf2, Bri3, Bricd5, Brip1, Brix1, Brme1, Brms1, Brms1l, Brox, Brpf1, Brpf3, Brsk2, Brwd1, Bscl2, Bsg, Bsn, Bst2, Bsx, Btaf1, Btbd16,
Btbd18, Btbd19, Btbd2, Btbd8, Btbd9, Btc, Btf3, Btg1, Btg3, Btn2a2, Btnl2, Bub3, Bud23, Bud31, Bzw2, C130050O18Rik, C1d, C1galt1, C1ql4, C1qtnf5, C2, C2cd3, C3ar1, C5ar1, C730034F03Rik,
C87499, C8b, C8g, Ca10, Ca12, Ca13, Ca3, Ca5a, Ca7, Caap1, Cab39, Cab39l, Cabin1, Cables2, Cacfd1, Cachd1, Cacna1a, Cacna1b, Cacna1c, Cacna1e, Cacna1g, Cacna1h, Cacna1s, Cacna2d1, Cacnb1,
Cacnb2, Cacnb3, Cacng2, Cacng3, Cacng8, Cactin, Cacul1, Cacybp, Cad, Cadps, Cadps2, Calb1, Calcoco2, Cald1, Calhm5, Calm1, Calm2, Calm3, Calml4, Calr, Calr3, Camk1, Camk1d, Camk1g, Camk2a,
Camk2d, Camk2g, Camkk1, Camkk2, Camkmt, Camkv, Caml, Camp, Camsap2, Camta1, Cand1, Cant1, Canx, Cap1, Cap2, Capn10, Capn3, Capn5, Capn7, Capn9, Capns1, Caprin1, Caprin2, Capza1, Capza2,
Capzb, Card14, Card9, Carf, Carhsp1, Carinh, Carmil1, Cartpt, Casc3, Casd1, Caskin2, Casp2, Casp3, Casp4, Casp8ap2, Casp9, Casq1, Cast, Cat, Catsper2, Catsperb, Cav3, Cavin1, Cavin2, Cavin3,
Cavin4, Cbarp, Cbfa2t2, Cbfa2t3, Cbfb, Cblb, Cblc, Cbll1, Cbr4, Cbs, Cbx1, Cbx2, Cbx4, Cbx5, Cbx6, Cbx7, Cby1, Cc2d1a, Ccar1, Ccar2, Ccbe1, Ccdc106, Ccdc116, Ccdc117, Ccdc12,
Ccdc121, Ccdc122, Ccdc137, Ccdc138, Ccdc146, Ccdc148, Ccdc15, Ccdc152, Ccdc157, Ccdc162, Ccdc167, Ccdc171, Ccdc174, Ccdc18, Ccdc186, Ccdc202, Ccdc24, Ccdc30, Ccdc33, Ccdc40, Ccdc42, Ccdc43, Ccdc47, Ccdc50, Ccdc57,
Ccdc59, Ccdc62, Ccdc66, Ccdc68, Ccdc69, Ccdc73, Ccdc78, Ccdc7a, Ccdc7b, Ccdc8, Ccdc82, Ccdc87, Ccdc88a, Ccdc88c, Ccdc9, Ccdc91, Ccdc92, Ccdc92b, Ccdc93, Ccer1, Ccer2, Cchcr1, Ccin, Ccl17, Ccl4,
Ccl6, Ccm2, Ccn2, Ccnb1, Ccnb2, Ccnd2, Ccnd3, Ccndbp1, Ccne2, Ccng2, Ccnl1, Ccnl2, Ccno, Ccnt1, Ccnt2, Ccnyl1, Ccp110, Ccpg1, Ccr1, Ccr10, Ccr5, Ccr9, Ccrl2, Ccser2, Cct3,
Cct4, Cct5, Cct6b, Cct8, Cd151, Cd160, Cd164l2, Cd2, Cd200r4, Cd209b, Cd244a, Cd247, Cd24a, Cd276, Cd2bp2, Cd300c2, Cd300e, Cd300lg, Cd37, Cd47, Cd55b, Cd59a, Cd59b, Cd63, Cd68,
Cd79a, Cd81, Cd8a, Cd93, Cda, Cdan1, Cdc123, Cdc14a, Cdc14b, Cdc16, Cdc20, Cdc20b, Cdc23, Cdc25a, Cdc25b, Cdc26, Cdc34, Cdc37, Cdc37l1, Cdc42bpb, Cdc42ep1, Cdc42ep4, Cdc42ep5, Cdc42se1, Cdc45,
Cdc50a, Cdc5l, Cdc6, Cdc73, Cdca2, Cdca3, Cdca5, Cdca7l, Cdca8, Cdcp2, Cdh1, Cdh11, Cdh13, Cdh16, Cdh18, Cdh22, Cdh23, Cdh24, Cdh3, Cdh4, Cdh7, Cdh8, Cdhr4, Cdin1, Cdip1,
Cdk1, Cdk11b, Cdk12, Cdk13, Cdk14, Cdk16, Cdk18, Cdk19, Cdk20, Cdk2ap1, Cdk2ap2, Cdk4, Cdk5r1, Cdk5rap1, Cdk5rap2, Cdk5rap3, Cdk6, Cdk8, Cdk9, Cdkl3, Cdkl5, Cdkn1a, Cdkn1b, Cdkn2a, Cdkn2c,
Cdkn3, Cdnf, Cdr2, Cds1, Cds2, Cdt1, Cebpa, Cebpb, Cebpz, Cebpzos, Cecr2, Celf1, Celf2, Celf3, Celf5, Celf6, Celsr2, Celsr3, Cend1, Cenpa, Cenpc1, Cenpe, Cenpf, Cenph, Cenpi,
Cenpk, Cenpl, Cenpm, Cenpo, Cenpp, Cenpu, Cenpv, Cenpx, Cep104, Cep112, Cep120, Cep128, Cep131, Cep135, Cep152, Cep162, Cep164, Cep170, Cep170b, Cep19, Cep192, Cep250, Cep350, Cep41, Cep44,
Cep55, Cep63, Cep70, Cep72, Cep85, Cep89, Cep95, Cerk, Cerkl, Cers1, Cers2, Cers4, Cers5, Cert1, Ces1e, Ces1f, Ces2f, Ces3b, Ces5a, Cfap100, Cfap126, Cfap144, Cfap184, Cfap20, Cfap221,
Cfap251, Cfap298, Cfap36, Cfap44, Cfap45, Cfap46, Cfap52, Cfap54, Cfap61, Cfap69, Cfap97d1, Cfb, Cfdp1, Cfi, Cfl1, Cfl2, Cflar, Cggbp1, Cgnl1, Cgref1, Ch25h, Chaf1b, Champ1, Chchd1, Chchd5,
Chchd6, Chchd7, Chd1, Chd1l, Chd2, Chd3, Chd5, Chd7, Chd8, Chek2, Cherp, Chi3l1, Chid1, Chka, Chkb, Chml, Chmp1a, Chmp3, Chmp5, Chmp6, Chn2, Chp1, Chpf, Chrna3, Chrna4,
Chrna7, Chrnb1, Chrnb4, Chst10, Chst14, Chst15, Chst2, Chtf8, Chuk, Churc1, Ciao1, Ciao2b, Ciao3, Ciapin1, Cibar2, Cic, Cidea, Cidec, Cilk1, Cilp2, Cimap1b, Cimap1c, Cimap1d, Cimap2, Cimip5,
Cinp, Cip2a, Cipc, Cirbp, Cisd2, Cit, Cited2, Ciz1, CK137956, Ckap2, Ckap4, Ckap5, Ckb, Ckmt1, Clasp1, Clasrp, Clba1, Clca3a1, Clca3a2, Clcn2, Clcn3, Clcn6, Clcn7, Clcnka, Clcnkb,
Cldn10, Cldn12, Cldn14, Cldn15, Cldn20, Cldn4, Cldn7, Cldnd1, Clec12a, Clec16a, Clec1b, Clec2d, Clec2l, Clec4a3, Clhc1, Clic1, Clic3, Clint1, Clip1, Clip3, Clk1, Clk2, Clk4, Clmn, Clmp,
Cln6, Cln8, Clpb, Clpp, Clpsl2, Clptm1, Clptm1l, Clspn, Clstn1, Clta, Cltb, Cltc, Clu, Cluh, Clvs1, Cmc1, Cmip, Cmklr1, Cmklr2, Cmpk1, Cmpk2, Cmss1, Cmtm4, Cmtm7, Cmtr1,
Cnbd2, Cndp2, Cnep1r1, Cnga3, Cngb1, Cngb3, Cnih2, Cnih4, Cnksr1, Cnksr3, Cnn1, Cnnm2, Cnnm3, Cnot1, Cnot11, Cnot12, Cnot3, Cnot4, Cnot6l, Cnot7, Cnot8, Cnot9, Cnp, Cnpy2, Cnpy3,
Cnr2, Cnst, Cntn4, Cntnap1, Cntnap2, Cntnap3, Cntnap4, Cntnap5a, Cntnap5b, Cntnap5c, Cntrob, Coa5, Coa6, Coa8, Coasy, Cog3, Cog4, Cog6, Cog8, Col13a1, Col15a1, Col16a1, Col18a1, Col1a1, Col1a2,
Col23a1, Col27a1, Col2a1, Col4a3, Col5a1, Col6a4, Col7a1, Col8a1, Colec11, Colq, Commd1, Commd10, Commd1b, Commd2, Commd3, Commd5, Commd6, Comp, Comtd1, Cop1, Copa, Copb2, Copg1, Cops3, Cops7a,
Cops7b, Copz1, Coq4, Coq5, Coq6, Coq8a, Coq8b, Coq9, Coro1a, Coro1b, Coro1c, Coro2a, Coro2b, Cotl1, Cox15, Cox18, Cox19, Cox20, Cox4i1, Cox6a1, Cox6b2, Cox6c, Cox7a1, Cox7a2l, Cox7b2,
Cox7c, Coxfa4, Coxfa4l3, Cp, Cpa2, Cpa5, Cpe, Cpeb2, Cpeb3, Cpeb4, Cplane1, Cplane2, Cplx3, Cpne4, Cpne7, Cpne9, Cpox, Cpsf3, Cpsf4l, Cptp, Cpxm2, Cpz, Cr1l, Crabp1, Cracd,
Cracr2a, Cradd, Crat, Crb3, Crbn, Crcp, Creb1, Creb3, Creb3l1, Creb5, Crebl2, Crebrf, Crebzf, Creld1, Creld2, Crem, Crip1, Crip2, Crip3, Crisp2, Crispld2, Crkl, Crlf1, Crlf2, Crlf3,
Crmp1, Crnkl1, Crnn, Crocc, Crot, Crppa, Crtc1, Crtc2, Crtc3, Cry1, Cryba4, Crygc, Crygn, Cryl1, Cryz, Cryzl2, Cs, Csad, Csde1, Cse1l, Csf2rb, Csf2rb2, Csgalnact1, Csgalnact2, Csnk1d,
Csnk1e, Csnk1g1, Csnk1g2, Csnk2a1, Csnk2b, Cspp1, Csrnp1, Csrnp2, Csrnp3, Csrp1, Csrp2, Cst3, Cstb, Cstdc1, Cstf2, Cstf2t, Cstf3, Ctbp1, Ctbs, Ctcf, Ctdnep1, Ctdsp2, Ctdspl, Ctdspl2, Cth,
Ctla2a, Ctla2b, Ctla4, Ctnna1, Ctnna3, Ctnnb1, Ctnnd1, Ctns, Ctps1, Ctr9, Ctrb1, Ctrl, Ctsa, Ctsc, Ctsd, Ctse, Ctsh, Ctsl, Ctsz, Cttn, Cttnbp2, Ctu2, Ctxn1, Ctxn2, Cuedc1,
Cuedc2, Cul1, Cul3, Cul4a, Cul4b, Cul5, Cul7, Cul9, Cutal, Cutc, Cux1, Cux2, Cwc27, Cwf19l2, Cx3cl1, Cx3cr1, Cxcr4, Cxxc1, Cxxc4, Cxxc5, Cyb561, Cyb561a3, Cyb561d1, Cyb561d2, Cyb5a,
Cyb5d1, Cyb5r1, Cyb5r3, Cyb5r4, Cyb5rl, Cybc1, Cyc1, Cycs, Cyfip1, Cyhr1, Cyp1a1, Cyp20a1, Cyp27b1, Cyp2j12, Cyp2s1, Cyp39a1, Cyp4b1, Cyp4f18, Cyp4v3, Cyp51, Cyp8b1, Cyren, Cysrt1, Cystm1, Cyth1,
Cyth2, Cyth4, D130043K22Rik, D3Ertd751e, D430041D05Rik, D5Ertd579e, D630045J12Rik, D6Ertd527e, D8Ertd738e, Daam1, Dab2, Dab2ip, Dact2, Dad1, Daglb, Dalrd3, Dand5, Dao, Dap, Dap3, Dapk1, Dapk2, Dapk3, Dapp1, Dars1,
Dars2, Daxx, Dazap1, Dazap2, Dbf4, Dbi, Dbn1, Dbp, Dbr1, Dbt, Dcaf10, Dcaf11, Dcaf12, Dcaf15, Dcaf17, Dcaf6, Dcaf7, Dcaf8, Dcakd, Dchs1, Dclk1, Dclk2, Dclre1a, Dclre1c, Dcp1b,
Dcp2, Dcph1, Dcps, Dcst1, Dctd, Dctn1, Dctn6, Dcun1d1, Dcun1d2, Dcun1d3, Dcun1d4, Dcun1d5, Ddah1, Ddah2, Ddb1, Ddc, Ddhd2, Ddi1, Ddias, Ddit4, Ddost, Ddr1, Ddrgk1, Ddx1, Ddx10,
Ddx20, Ddx21, Ddx23, Ddx25, Ddx31, Ddx39a, Ddx39b, Ddx3x, Ddx42, Ddx43, Ddx47, Ddx54, Ddx55, Ddx6, Decr2, Dedd, Defb42, Defb43, Defb51, Defb52, Degs1, Dek, Dele1, Dennd10, Dennd1b,
Dennd2a, Dennd2d, Dennd4b, Dennd5a, Denr, Depdc1b, Depdc5, Depdc7, Dera, Derl1, Derl2, Derpc, Desi1, Desi2, Det1, Dgat1, Dgcr2, Dgcr8, Dgka, Dgkg, Dgkh, Dgki, Dgkz, Dglucy, Dguok,
Dhcr7, Dhdds, Dhfr, Dhodh, Dhrs13, Dhrs3, Dhrs9, Dhx16, Dhx29, Dhx30, Dhx32, Dhx33, Dhx34, Dhx38, Dhx40, Dhx8, Dhx9, Diablo, Diaph1, Dicer1, Dido1, Dimt1, Dip2a, Dipk1a, Dipk1b,
Diras1, Dis3, Dis3l2, Disc1, Disp1, Disp2, Dixdc1, Dkk3, Dkk4, Dlc1, Dleu7, Dlg1, Dlg3, Dlg4, Dlg5, Dlgap1, Dlgap3, Dlgap4, Dlgap5, Dlk1, Dll3, Dlst, Dlx1, Dlx2, Dlx5,
Dmac1, Dmac2, Dmac2l, Dmkn, Dmpk, Dmtn, Dmxl2, Dnaaf1, Dnaaf10, Dnaaf19, Dnaaf2, Dnaaf5, Dnah1, Dnah10, Dnah2, Dnah6, Dnah7a, Dnah7b, Dnah9, Dnai1, Dnai7, Dnaja1, Dnaja2, Dnaja3, Dnaja4,
Dnajb14, Dnajb2, Dnajb4, Dnajb5, Dnajb6, Dnajb9, Dnajc1, Dnajc11, Dnajc13, Dnajc14, Dnajc15, Dnajc16, Dnajc17, Dnajc19, Dnajc2, Dnajc21, Dnajc22, Dnajc27, Dnajc28, Dnajc3, Dnajc4, Dnajc5, Dnajc6, Dnajc7, Dnajc8,
Dnajc9, Dnali1, Dnase1l2, Dnase2a, Dnase2b, Dner, Dnhd1, Dnlz, Dnm1, Dnm1l, Dnmt1, Dnmt3a, Dnmt3l, Dnttip1, Dnttip2, Doc2a, Dock2, Dock3, Dock6, Dock7, Dock9, Dohh, Dok2, Dok7, Dolpp1,
Donson, Dop1a, Dot1l, Dpcd, Dpep1, Dpf3, Dph1, Dph2, Dph3, Dph6, Dph7, Dpm1, Dpp7, Dpp8, Dpp9, Dppa5a, Dpy19l1, Dpy19l2, Dpy19l4, Dpy30, Dpyd, Dpysl3, Dpysl4, Dpysl5, Dr1,
Dram1, Draxin, Drc1, Drc11, Drc2, Drc3, Drc8, Drd2, Drd5, Drg1, Drosha, Dsn1, Dsp, Dst, Dstyk, Dtl, Dtwd1, Dtx3l, Dtymk, Dus1l, Dus2, Dus3l, Dusp1, Dusp10, Dusp11,
Dusp12, Dusp13, Dusp14, Dusp16, Dusp2, Dusp26, Dusp3, Dusp4, Dusp5, Dusp8, Dut, Dux, Dvl1, Dxo, Dym, Dynap, Dync1h1, Dync1i2, Dync1li2, Dync2h1, Dync2i1, Dync2li1, Dynll1, Dynll2, Dynlt1,
Dynlt2b, Dynlt4, Dynlt5, Dyrk1a, Dyrk1b, Dyrk3, Dytn, Dzip1l, Dzip3, E030030I06Rik, E2f1, E2f2, E2f3, E2f5, E2f7, E2f8, E330034G19Rik, Eaf2, Eapp, Ears2, Ebf4, Ebpl, Ece2, Ecel1, Echdc1,
Echdc3, Ecscr, Ecsit, Edem1, Edn1, Eef1a1, Eef1akmt4, Eef1b2, Eef1d, Eef1e1, Eef2, Eef2k, Eef2kmt, Eeig2, Efcab11, Efcab14, Efcab3, Efcab5, Efcc1, Efhd1, Efhd2, Efl1, Efna2, Efna3, Efna4,
Efna5, Efnb2, Efr3a, Efs, Eftud2, Egfl7, Egln2, Ehbp1, Ehd1, Ehf, Ehmt1, Ehmt2, Eid2b, Eif1, Eif1ad, Eif2ak2, Eif2ak4, Eif2b1, Eif2b3, Eif2b4, Eif2b5, Eif2s2, Eif2s3x, Eif3a, Eif3b,
Eif3d, Eif3e, Eif3f, Eif3i, Eif3l, Eif3m, Eif4a1, Eif4a2, Eif4a3, Eif4e, Eif4e2, Eif4g1, Eif4g2, Eif4g3, Eif5, Eif5a, Eif5a2, Eif5b, Elavl4, Elf1, Elf2, Elf3, Elf4, Elf5, Elfn1,
Elk1, Elk4, Ell, Ell3, Elmo2, Elmod2, Elmod3, Eloc, Elof1, Elovl2, Elovl5, Elp1, Elp3, Elp4, Elp5, Emb, Emc1, Emc10, Emc3, Emc6, Emc8, Eme1, Eme2, Emg1, Emid1,
Emilin1, Eml1, Eml3, Eml6, Emp1, Emx1, Emx2, Enc1, Endog, Endov, Enkur, Eno1, Eno2, Enpp1, Enpp4, Ensa, Entpd1, Entpd5, Entpd7, Entrep2, Entrep3, Eny2, Ep300, Ep400, Epas1,
Epb41, Epb41l1, Epb41l2, Epb41l5, Epb42, Epha2, Epha5, Epha7, Ephb2, Ephb3, Ephb6, Ephx2, Ephx3, Epm2a, Epm2aip1, Epn1, Epn2, Epo, Epor, Eprs1, Eps15, Eps15l1, Eps8l2, Eral1, Erap1,
Erbin, Ercc1, Ercc2, Ercc4, Ercc5, Ercc6, Ercc6l, Ereg, Erg, Ergic1, Ergic3, Eri2, Erich1, Erich3, Erlin1, Erlin2, Ermp1, Erp29, Erp44, Errfi1, Esam, Esco1, Esp38, Espn, Espnl,
Esrp2, Esrrb, Esrrg, Etaa1, Etf1, Etfa, Etl4, Etnk2, Etnppl, Ets1, Etv2, Etv3, Etv4, Etv6, Eva1a, Eva1b, Eva1c, Evc, Evi5l, Evl, Evpl, Evx2, Ewsr1, Exd1, Exoc6b,
Exoc7, Exoc8, Exosc1, Exosc3, Exosc4, Exosc5, Exosc7, Exosc8, Ext1, Ext2, Eya1, Eya2, Eya3, Ezh1, Ezh2, Ezr, F10, F11, F13a1, F2r, F2rl2, F2rl3, F5, Faap100, Faap24,
Fabp3, Fadd, Fads1, Fads2, Faf1, Fah, Fahd2a, Faim2, Fam107b, Fam110a, Fam110d, Fam114a2, Fam117a, Fam117b, Fam120a, Fam124a, Fam124b, Fam131a, Fam133b, Fam135a, Fam135b, Fam13a, Fam149b, Fam161b, Fam163b,
Fam167b, Fam169a, Fam171a1, Fam171a2, Fam178b, Fam181a, Fam184a, Fam184b, Fam185a, Fam186a, Fam187a, Fam187b, Fam193a, Fam20a, Fam20b, Fam20c, Fam216a, Fam219a, Fam220a, Fam221a, Fam221b, Fam222a, Fam222b, Fam227a, Fam227b,
Fam229b, Fam234a, Fam237b, Fam241a, Fam241b, Fam243, Fam24a, Fam32a, Fam3a, Fam3c, Fam50a, Fam53b, Fam53c, Fam76a, Fam8a1, Fam98b, Fam98c, Fanca, Fancb, Fancc, Fancd2, Fance, Fancg, Fanci, Fancl,
Fancm, Far1, Farp2, Fars2, Farsa, Farsb, Fasl, Fasn, Fastk, Fastkd2, Fastkd5, Fat3, Fau, Faxc, Fbf1, Fbh1, Fbl, Fblim1, Fbll1, Fbn1, Fbrsl1, Fbxl12, Fbxl13, Fbxl15, Fbxl18,
Fbxl2, Fbxl20, Fbxl21, Fbxl3, Fbxl5, Fbxl8, Fbxo11, Fbxo17, Fbxo21, Fbxo22, Fbxo25, Fbxo27, Fbxo28, Fbxo30, Fbxo33, Fbxo36, Fbxo4, Fbxo42, Fbxo44, Fbxo47, Fbxo6, Fbxo9, Fbxw11, Fbxw24, Fbxw25,
Fbxw4, Fbxw5, Fbxw7, Fbxw8, Fcer1g, Fcf1, Fcgr3, Fcho1, Fcho2, Fchsd1, Fchsd2, Fcrlb, Fcsk, Fdxacb1, Fech, Fem1a, Fem1al, Fen1, Fer1l4, Fer1l5, Fer1l6, Fermt2, Fes, Fetub, Fezf1,
Fgd1, Fgd2, Fgd3, Fgd5, Fgd6, Fgf10, Fgf11, Fgf12, Fgf20, Fgf3, Fgf9, Fgfr1, Fgfr1op2, Fgfr2, Fgfr3, Fgfrl1, Fggy, Fgl1, Fhad1, Fhdc1, Fhip1a, Fhip2a, Fhl1, Fhl4, Fhod1,
Fhod3, Ficd, Fig4, Fignl1, Filip1, Filip1l, Fimp1, Fis1, Fitm2, Fiz1, Fkbp10, Fkbp14, Fkbp15, Fkbp1a, Fkbp4, Fkbp5, Fkbp8, Fkbp9, Fkbpl, Fktn, Flad1, Flcn, Flii, Flna, Flot1,
Flot2, Flt1, Flt3l, Flywch1, Fmc1, Fmn1, Fmnl1, Fmnl2, Fmnl3, Fmo1, Fn1, Fn3k, Fnbp1, Fnbp4, Fndc11, Fndc3a, Fnip1, Fnta, Fntb, Focad, Folh1, Fos, Fosb, Foxa3, Foxd1,
Foxf1, Foxf2, Foxg1, Foxj2, Foxj3, Foxk1, Foxk2, Foxm1, Foxn2, Foxn4, Foxo3, Foxo4, Foxp1, Foxp4, Foxred1, Foxred2, Fpgs, Frat2, Frg1, Frg2f1, Frmd4a, Frmd4b, Frmd5, Frmd6, Frrs1,
Frs2, Frs3, Fry, Fryl, Frzb, Fscn1, Fscn2, Fscn3, Fstl1, Fstl3, Fstl5, Fth1, Ftmt, Ftsj1, Ftsj3, Fubp1, Fuca1, Fuca2, Furin, Fus, Fut2b, Fut9, Fxn, Fxr2, Fyco1,
Fyn, Fyttd1, Fzd2, Fzd5, Fzd6, Fzd7, G0s2, G3bp2, G6pc1, G6pc3, Gaa, Gab2, Gabarap, Gabarapl2, Gabbr1, Gabpb1, Gabpb2, Gabrb3, Gad2, Gadd45a, Gadd45g, Gale, Galk1, Galnt2, Galnt9,
Galr3, Galt, Gamt, Ganab, Gapdh, Gapvd1, Gar1, Garem1, Garin5a, Garnl3, Garre1, Gart, Gas1, Gas2l1, Gas6, Gas7, Gask1b, Gata1, Gata2, Gata3, Gata4, Gata5, Gatad1, Gatad2b, Gatb,
Gatc, Gatd1, Gba1, Gba2, Gbp2, Gcat, Gcc1, Gcc2, Gcdh, Gchfr, Gckr, Gclm, Gcn1, Gcnt1, Gcnt4, Gcsh, Gdf1, Gdf10, Gdf11, Gdf3, Gdf6, Gdi2, Gemin6, Gemin7, Gen1,
Get1, Get3, Gfi1b, Gfm2, Gfpt1, Gga1, Gga3, Ggact, Ggnbp2, Ggt1, Ggt5, Ggt6, Ggt7, Ghitm, Ghr, Ghrh, Ghsr, Gid8, Gigyf2, Gimap6, Gins2, Gipc1, Gipc2, Git1, Git2,
Gja4, Gja5, Gjb3, Gjb5, Gjc2, Gla, Glb1, Glce, Gldn, Gle1, Glg1, Glipr1l2, Glis1, Glmn, Glmp, Glo1, Glod4, Glp1r, Glra1, Glra2, Glrb, Glrx5, Gls, Gls2, Glt8d1,
Glud1, Glul, Gm10135, Gm10160, Gm10306, Gm10337, Gm10509, Gm10549, Gm10643, Gm10644, Gm10654, Gm10699, Gm10715, Gm10717, Gm10718, Gm10719, Gm10720, Gm10722, Gm10775, Gm10778, Gm10800, Gm10801, Gm10912, Gm10941, Gm10961,
Gm10964, Gm11037, Gm11149, Gm11168, Gm11175, Gm12185, Gm12258, Gm12830, Gm13889, Gm14137, Gm14401, Gm14443, Gm15217, Gm16253, Gm17268, Gm17349, Gm17402, Gm17604, Gm17617, Gm1968, Gm20390, Gm20422, Gm20458, Gm20481, Gm20518
